mitotic nuclear division (GO:0140014)
Caenorhabditis elegans, WormEnrichr library GO Biological Process 2018

Set type: genes annotated to a Gene Ontology biological process

Genes (33):
- air-1 (Aurora kinase)
- bmk-1 (Kinesin-like protein)
- capg-1 (Condensin complex subunit capg-1)
- capg-2 (CAP-G condensin subunit)
- cpar-1 (Histone H3-like centromeric protein cpar-1)
- csr-1 (Piwi domain-containing protein)
- cyb-3 (G2/mitotic-specific cyclin-B3)
- dpy-26 (Condensin complex subunit dpy-26)
- dpy-28 (Condensin complex subunit 1)
- gip-1 (Gamma tubulin complex component protein N-terminal domain-containing protein;Gamma-tubulin complex component)
- hcp-1 (HoloCentric chromosome binding Protein)
- hcp-3 (Histone H3-like centromeric protein hcp-3)
- hcp-4 (HoloCentric chromosome binding Protein)
- hcp-6 (Condensin-2 complex subunit hcp-6)
- him-10 (Kinetochore protein Nuf2 homolog)
- hira-1 (Protein HIRA;Protein HIRA-like C-terminal domain-containing protein)
- kle-2 (Condensin-2 complex subunit kle-2)
- let-92 (Serine/threonine-protein phosphatase 2A catalytic subunit)
- lis-1 (Lissencephaly-1 homolog)
- lpin-1 (LNS2/PITP domain-containing protein)
- mel-28 (Protein mel-28)
- mix-1 (Mitotic chromosome and X-chromosome-associated protein mix-1)
- nud-2 (Protein nud-2)
- rcq-5 (ATP-dependent DNA helicase)
- rsa-1 (Serine/threonine-protein phosphatase 2A regulatory subunit rsa-1)
- scc-2 (Nipped-B-like protein scc-2)
- scc-3 (Cohesin subunit scc-3)
- sdc-3 (Zinc finger protein sdc-3)
- smc-4 (Structural maintenance of chromosomes protein 4)
- spdl-1 (Spindly-like protein spdl-1)
- tbg-1 (Tubulin gamma chain)
- tpxl-1 (TPX2 domain-containing protein)
- ZK1127.4 (Protein BCCIP homolog)
